Organism: Drosophila melanogaster
Source: Gene Ontology annotations
Aspect: molecular function
Evidence codes: IBA biological aspect of ancestor; IEA electronic annotation; ISS sequence or structural similarity

Genes annotated directly (3):
- Fib (Fibrillarin): enables, IEA
- HemK1 (HemK methyltransferase 1): enables, IBA
- HemK2 (HemK methyltransferase 2): enables, ISS; IEA

Further genes annotated to more specific terms (1):
- CG10909 (uncharacterized protein)

GO term: protein-glutamine N-methyltransferase activity
Catalysis of the reaction: L-glutaminyl-[protein] + S-adenosyl-L-methionine = N(5)-methyl-L-glutaminyl-[protein] + S-adenosyl-L-homocysteine + H+.
Identifier: GO:0036009
Synonyms: protein glutamine N-methylase activity; protein glutamine N-methyltransferase activity
Parent terms: is a N-methyltransferase activity; is a protein methyltransferase activity; is a S-adenosylmethionine-dependent methyltransferase activity
Child terms with annotated genes: peptide chain release factor N(5)-glutamine methyltransferase activity (1); histone H2AQ104 methyltransferase activity (2)
